Organism: Homo sapiens
Source: Harmonizome dataset Rummagene Transcription Factor Associations 2026
Set type: transcription factor
Association: gene-transcription factor associations from automated text-mining of biomedical literature
Measurement: association by text-mining

Genes (46):
- ARX (aristaless related homeobox)
- BPTF (bromodomain PHD finger transcription factor)
- CTCFL (CCCTC-binding factor like)
- EN1 (engrailed homeobox 1)
- FBXL19 (F-box and leucine rich repeat protein 19)
- GATA4 (GATA binding protein 4)
- GLYR1 (glyoxylate reductase 1 homolog)
- HES2 (hes family bHLH transcription factor 2)
- LCOR (ligand dependent nuclear receptor corepressor)
- NCOA2 (nuclear receptor coactivator 2)
- NFIX (nuclear factor I X)
- ONECUT3 (one cut homeobox 3)
- PAX4 (paired box 4)
- POU3F2 (POU class 3 homeobox 2)
- PTF1A (pancreas associated transcription factor 1a)
- SIM1 (SIM bHLH transcription factor 1)
- SNAPC5 (small nuclear RNA activating complex polypeptide 5)
- SOHLH1 (spermatogenesis and oogenesis specific basic helix-loop-helix 1)
- SOX1 (SRY-box transcription factor 1)
- SP9 (Sp9 transcription factor)
- SRF (serum response factor)
- TCF4 (transcription factor 4)
- TMF1 (TATA element modulatory factor 1)
- YBX1 (Y-box binding protein 1)
- ZBTB33 (zinc finger and BTB domain containing 33)
- ZBTB41 (zinc finger and BTB domain containing 41)
- ZFPM1 (zinc finger protein, FOG family member 1)
- ZIC1 (Zic family zinc finger 1)
- ZNF169 (zinc finger protein 169)
- ZNF184 (zinc finger protein 184)
- ZNF189 (zinc finger protein 189)
- ZNF264 (zinc finger protein 264)
- ZNF284 (zinc finger protein 284)
- ZNF350 (zinc finger protein 350)
- ZNF384 (zinc finger protein 384)
- ZNF430 (zinc finger protein 430)
- ZNF484 (zinc finger protein 484)
- ZNF547 (zinc finger protein 547)
- ZNF559 (zinc finger protein 559)
- ZNF611 (zinc finger protein 611)
- ZNF701 (zinc finger protein 701)
- ZNF705G (zinc finger protein 705G)
- ZNF774 (zinc finger protein 774)
- ZNF793 (zinc finger protein 793)
- ZNF98 (zinc finger protein 98)
- ZXDC (ZXD family zinc finger C)

Gene set: PMC12464728-HSR2-8-e71283-s008.pdf-373-ZNF148_ZNF148
Study: PMC12464728
